microRNA set: synaptic vesicle budding from endosome (GO:0016182)
Species: Homo sapiens
Database: miEAA, GO Annotations indirect mature

microRNAs (25):
hsa-miR-744-5p, hsa-miR-6801-5p, hsa-miR-20a-5p, hsa-miR-128-3p, hsa-miR-1193, hsa-miR-27b-3p, hsa-miR-2392, hsa-miR-484, hsa-miR-16-5p, hsa-miR-335-5p, hsa-miR-1-3p, hsa-miR-425-5p, hsa-miR-615-3p, hsa-miR-192-3p, hsa-miR-545-5p, hsa-miR-3681-3p, hsa-miR-18a-3p, hsa-miR-27a-3p, hsa-miR-92a-3p, hsa-miR-4747-5p, hsa-miR-3123, hsa-miR-5196-5p, hsa-miR-4311, hsa-miR-6077, hsa-miR-216a-3p
